Organism: Canis lupus familiaris
Source: Gene Ontology annotations
Aspect: molecular function
Evidence codes: IEA electronic annotation

Genes annotated directly (1):
- TRMT61A (tRNA methyltransferase 61A): enables, IEA

GO term: mRNA (adenine-N1-)-methyltransferase activity
Catalysis of the reaction: S-adenosyl-L-methionine + adenine in mRNA = S-adenosyl-L-homocysteine + N(1)-methyladenine in mRNA.
Identifier: GO:0061953
Parent terms: is a mRNA methyltransferase activity
